# midgut enterocyte

Organism: Drosophila melanogaster
Source: FlyBase phenotype annotations (phenotypic class, or the anatomical structure affected)

Specialized epithelial cell of the midgut. A large, polyploid, cuboidal or low-columnar epithelial cell with its nucleus in the middle and a mass of microvilli (brush border) on its apical surface. On its basal side, extensive infoldings of the plasma membrane form a labyrinth which fills the lower half of the cell. It is attached to adjacent enterocytes by smooth septate junctions.

Genes whose perturbation gives this phenotype (2):
- Chsy (Chondroitin sulfate synthase): Chsy<2> (decreased number) PMID:40343906
- mGluR (metabotropic Glutamate Receptor): mGluR<112b> PMID:39943697

Further genes annotated to more specific terms (20):
- dve (defective proventriculus)
- beta-Spec (beta Spectrin)
- Gp93 (Glycoprotein 93)
- Atg101 (Autophagy-related 101)
- rumi (rumi)
- GATAe (GATAe)
- Atg9 (Autophagy-related 9)
- Mad (Mothers against dpp)
- abd-A (abdominal A)
- PXo (P[[i]]-sensitive XPR1 orthologue)
- mir-bft (bereft)
- wg (wingless)
- lab (labial)
- Sara (Smad anchor for receptor activation)
- ecd (ecdysoneless)
- kst (karst)
- pHCl-2 (pH-sensitive chloride channel 2)
- Diedel (diedel)
- Sox100B (Sox100B)
- alpha-Spec (alpha Spectrin)

Identifier: FBbt:00047177
Synonyms: midgut EC
Parent terms: is a enterocyte; part of midgut epithelium
Child terms with annotated genes: copper cell (9); midgut interstitial cell (5); larval midgut enterocyte (3); adult midgut enterocyte (10)
